Organism: Homo sapiens
Source: Harmonizome dataset Pathway Commons Protein-Protein Interactions
Set type: interacting protein
Association: protein-protein associations from low-throughput or high-throughput protein-protein interaction data
Measurement: association by data aggregation

Genes (1):
- APEX1 (apurinic/apyrimidinic endodeoxyribonuclease 1)

Gene list: ANP32C
acidic (leucine-rich) nuclear phosphoprotein 32 family, member C. Phosphoprotein 32 (PP32) is a tumor suppressor that can inhibit several types of cancers, including prostate and breast cancers. The protein encoded by this gene is one of at least two proteins that are similar in amino acid sequence to PP32 and are part of the same acidic nuclear phosphoprotein gene family. However, unlike PP32, the encoded protein is tumorigenic. The tumor suppressor function of PP32 has been localized to a 25 amino acid region that is divergent between PP32 and the protein encoded by this gene. This gene does not contain introns. [provided by RefSeq, Jul 2008] (NCBI Entrez Gene Database, 23520)
Link: http://www.ncbi.nlm.nih.gov/gene/23520
